# Rb1 (RB transcriptional corepressor 1)

Organism: Mus musculus
Source: TFLink, small- and large-scale evidence

Targets (22):
Atf2, Bglap2, Bin1, Birc5, Ccnd1, Cdkn1a, Cripto, Dand5, Dnmt1, E2f1, Efna2, Elf1, Fos, Fosl1, H2-Ea, Ifi202b, Igf2, Jun, Mybl2, Robo3, Sp1, Spi1
